Compound: cyamemazine
Species: Homo sapiens
Database: DrugCentral

Targets (13):
- HTR7 (5-hydroxytryptamine receptor 7): antagonist; pKi 7.2; gpcr
- CHRM3 (cholinergic receptor muscarinic 3): pKi 7.495; gpcr
- CHRM2 (cholinergic receptor muscarinic 2): pKi 7.377; gpcr
- CHRM4 (cholinergic receptor muscarinic 4): pKi 7.921; gpcr
- DRD3 (dopamine receptor D3): pKi 8.602; gpcr
- HTR3A (5-hydroxytryptamine receptor 3A): pKi 5.531; ion channel
- DRD1 (dopamine receptor D1): pKi 8.42; gpcr
- HTR1A (5-hydroxytryptamine receptor 1A): antagonist; pKi 6.3; gpcr
- HTR2A (5-hydroxytryptamine receptor 2A): antagonist; pKi 8.8; gpcr
- DRD2 (dopamine receptor D2): pKi 8.237; gpcr
- CHRM5 (cholinergic receptor muscarinic 5): pKi 7.456; gpcr
- CHRM1 (cholinergic receptor muscarinic 1): pKi 7.886; gpcr
- HTR2C (5-hydroxytryptamine receptor 2C): antagonist; pKi 7.9; gpcr
